# TG(18:1(11Z)/20:3(5Z,8Z,11Z)/22:4(7Z,10Z,13Z,16Z))

Organism: Homo sapiens
Source: Harmonizome dataset HMDB Metabolites of Enzymes
Set type: metabolite
Association: protein-metabolite associations by manual literature curation
Measurement: association by literature curation

Genes (34):
PNPLA4 APOA5 CPT1A APOA4 CES1 CPT2 MTTP LPL P4HB DGAT1 PNLIPRP2 MOGAT1 LIPA PNPLA3 CD36 LIPC APOB APOE LIPF LIPG CEL PLB1 CPT1B MOGAT3 APOC3
CETP MGLL MOGAT2 LIPE PNLIP APOA1 DGAT2 PNLIPRP1 SLC27A1

Link: http://www.hmdb.ca/metabolites/HMDB49336
